# Scapuloperoneal myopathy

Organism: Homo sapiens
Source: Enrichr library Rare Diseases AutoRIF Gene Lists
Set type: genes associated with a disease
Resource: https://amp.pharm.mssm.edu/geneshot/

Genes (12):
- ACTA1 (actin alpha 1, skeletal muscle)
- FHL1 (four and a half LIM domains 1)
- HP (haptoglobin)
- LHX1 (LIM homeobox 1)
- LIM2 (lens intrinsic membrane protein 2)
- LIPE (lipase E, hormone sensitive type)
- MAP7D3 (MAP7 domain containing 3)
- MTM1 (myotubularin 1)
- NFATC1 (nuclear factor of activated T cells 1)
- SLC9A6 (solute carrier family 9 member A6)
- TRPV4 (transient receptor potential cation channel subfamily V member 4)
- TTN (titin)
